# Fatal post-viral neurodegenerative disorder

Organism: Homo sapiens
Source: Orphanet rare diseases and associated genes

A rare neuroinflammatory disease characterized by the onset of ataxia, dysarthia and cerebral white matter changes which are triggered by viral infection. Episodic progressive neurodegeneration (manifesting with loss of motor and verbal skills, muscle weakness, further cerebral white matter degeneration and, eventually, death) is observed in the absence of hematopathology, cytokine overproduction, fever, hypertrigliceridemia, hypofibrinogenemia and hyperferritinemia.

Associated genes (1):
- PRF1 (perforin 1): disease-causing germline mutation(s), PMID:23443029

Identifier: ORPHA:391343
Parent terms: is a Genetic neurodegenerative disease; is a Brain inflammatory disease; is a Rare neurodegenerative disease
